Relations of Homo sapiens ATP6V1F in curated interaction databases, through Pathway Commons

ATP6V1F interacts with ABCC1 (BioGRID) [PMID 22939629]; AIMP1 (BioGRID) [PMID 26344197]; ALDH18A1 (BioGRID) [PMID 35271311]; ALK (IntAct/BioGRID) [PMID 35384245]; ATP6AP1 (BioGRID) [PMID 35271311]; ATP6AP2 (IntAct/BioGRID) [PMID 26186194, 28514442, 33961781, 35271311]; ATP6V0A1 (BioGRID) [PMID 33961781, 35271311]; ATP6V0A2 (IntAct/BioGRID) [PMID 28514442, 33961781, 35271311]; ATP6V0A4 (BioGRID) [PMID 33961781]; ATP6V0C (BioGRID) [PMID 33961781]; ATP6V0D1 (IntAct/BioGRID) [PMID 28514442, 33961781, 35271311]; ATP6V0D2 (BioGRID) [PMID 33961781]; ATP6V1A (BioGRID) [PMID 22939629, 35271311]; ATP6V1B1 (IntAct/BioGRID) [PMID 26186194, 28514442, 33961781]; ATP6V1B2 (BioGRID) [PMID 22939629, 26344197, 33961781, 35271311]; ATP6V1C1 (BioGRID) [PMID 35271311]; ATP6V1C2 (IntAct/BioGRID) [PMID 26186194, 28514442, 33961781]; ATP6V1D (IntAct/BioGRID) [PMID 22939629, 26344197, 32296183, 33961781, 35271311]; ATP6V1E1 (BioGRID) [PMID 22939629, 26344197, 35271311]; ATP6V1G1 (BioGRID) [PMID 33961781, 35271311]; ATP6V1G2 (BioGRID) [PMID 33961781]; ATP6V1H (BioGRID) [PMID 22939629, 26344197, 33961781, 35271311]; BBLN (BioGRID) [PMID 35271311]; CA9 (BioGRID) [PMID 28692057]; CANX (IntAct/BioGRID) [PMID 29568061].
ATP6V1F interacts with CCDC115 (BioGRID) [PMID 35271311]; CEP126 (IntAct/BioGRID/HPRD) [PMID 16169070]; CLEC4D (BioGRID) [PMID 34709727]; CLEC4E (BioGRID) [PMID 34709727]; CNPY3 (BioGRID) [PMID 36966971]; CORO1B (BioGRID) [PMID 22939629]; CORO1C (BioGRID) [PMID 26344197]; COX14 (IntAct/BioGRID) [PMID 29568061]; CUL3 (BioGRID) [PMID 35563538]; DDB1 (BioGRID) [PMID 22939629]; DDX3X (BioGRID) [PMID 22939629]; DMXL1 (BioGRID) [PMID 35271311]; DMXL2 (BioGRID) [PMID 35271311]; DNAJC25 (BioGRID) [PMID 33957083]; EIF2AK2 (BioGRID) [PMID 22939629]; FGFR3 (IntAct/BioGRID) [PMID 35384245]; FKBP8 (BioGRID) [PMID 32877691]; FLT4 (IntAct/BioGRID) [PMID 35384245]; GOLT1B (IntAct/BioGRID) [PMID 26496610]; HNF4A (BIND) [PMID 14988562]; HNRNPL (BioGRID) [PMID 22939629, 26344197]; HYOU1 (BioGRID) [PMID 22863883]; IGBP1 (BioGRID) [PMID 22939629]; IGF1R (IntAct/BioGRID) [PMID 35384245]; INSR (IntAct/BioGRID) [PMID 35384245].
ATP6V1F interacts with IPO7 (BioGRID) [PMID 35271311]; KIAA2013 (IntAct/BioGRID) [PMID 28514442]; LAMP1 (IntAct/BioGRID) [PMID 29568061, 34079125]; MAP1LC3B (BioGRID) [PMID 31006538]; MID1 (BioGRID) [PMID 35271311]; MOV10 (BioGRID) [PMID 22658674]; MPV17 (BioGRID) [PMID 22939629]; NEDD8 (BioGRID) [PMID 26344197]; NNT (BioGRID) [PMID 22939629]; OTULINL (BioGRID) [PMID 31056421]; PICALM (BioGRID) [PMID 22939629]; PLGRKT (IntAct) [PMID 29568061]; PLXDC2 (IntAct/BioGRID) [PMID 28514442, 33961781]; PTP4A2 (BioGRID) [PMID 36300783]; PTPN1 (BioGRID) [PMID 32877691]; PTRH2 (BioGRID) [PMID 29568061]; RAB7A (BioGRID) [PMID 34432599]; RAB9A (IntAct/BioGRID) [PMID 29568061]; RAC2 (BioGRID) [PMID 31871319]; RHOA (BioGRID) [PMID 31871319]; RHOG (BioGRID) [PMID 31871319]; RHOT2 (BioGRID) [PMID 32877691]; ROGDI (BioGRID) [PMID 35271311]; SEC63 (BioGRID) [PMID 33957083]; SLC14A1 (BioGRID) [PMID 33961781].
ATP6V1F interacts with SRSF2 (BioGRID) [PMID 22939629]; SRXN1 (BioGRID) [PMID 22939629]; ST7 (BioGRID) [PMID 29395067]; STYK1 (IntAct/BioGRID) [PMID 35384245]; TCIRG1 (BioGRID) [PMID 33961781]; TCTN2 (IntAct/BioGRID) [PMID 26638075]; TCTN3 (IntAct/BioGRID) [PMID 26638075]; TLDC2 (BioGRID) [PMID 33961781]; TMEM17 (IntAct/BioGRID) [PMID 26638075]; TMEM185A (BioGRID) [PMID 33961781]; TMEM199 (BioGRID) [PMID 35271311]; TMEM216 (IntAct/BioGRID) [PMID 26638075]; TMPRSS11B (BioGRID) [PMID 34709727]; TMPRSS2 (BioGRID) [PMID 34709727]; TRIM11 (IntAct/BioGRID) [PMID 28514442, 33961781]; TTLL12 (BioGRID) [PMID 22939629]; TXN (BioGRID) [PMID 22939629]; UBE2B (BioGRID) [PMID 22939629]; UBE2C (BioGRID) [PMID 22939629]; UBE2D1 (BioGRID) [PMID 22939629]; UBE2V1 (BioGRID) [PMID 22939629]; UBE4B (BioGRID) [PMID 22939629]; UBR5 (BioGRID) [PMID 22939629]; UBXN7 (BioGRID) [PMID 22939629]; UCHL3 (BioGRID) [PMID 22939629].
ATP6V1F interacts with UFC1 (BioGRID) [PMID 22939629]; UNK (BioGRID) [PMID 22939629]; USP9X (BioGRID) [PMID 22939629]; VASP (BioGRID) [PMID 22939629]; VDAC2 (BioGRID) [PMID 22939629]; VMA21 (BioGRID) [PMID 35271311]; VPS26A (BioGRID) [PMID 22939629]; WDR7 (BioGRID) [PMID 35271311]; ZNRD2 (BioGRID) [PMID 22939629]; ZPR1 (BioGRID) [PMID 22939629]; ZRANB2 (BioGRID) [PMID 22939629].
ATP6V1F is in a complex with ATP6AP1 (IntAct) [PMID 14681455, 32001091, 33065002]; ATP6AP2 (IntAct) [PMID 14681455, 32001091, 33065002]; ATP6V0A1 (IntAct) [PMID 14681455, 32001091, 33065002]; ATP6V0A2 (IntAct) [PMID 14681455, 32001091, 33065002]; ATP6V0A4 (IntAct) [PMID 14681455, 32001091, 33065002]; ATP6V0B (IntAct) [PMID 14681455, 32001091, 33065002]; ATP6V0C (IntAct) [PMID 14681455, 32001091, 33065002]; ATP6V1A (IntAct) [PMID 14681455, 32001091, 33065002]; ATP6V1D (IntAct) [PMID 14681455, 32001091, 33065002]; ATP6V1H (IntAct) [PMID 14681455, 32001091, 33065002]; RNASEK (IntAct) [PMID 14681455, 32001091, 33065002]; TCIRG1 (IntAct) [PMID 14681455, 32001091, 33065002].